# duodenal ulcer

Organism: Rattus norvegicus
Source: Rat Genome Database disease ontology annotations
Evidence codes: IDA direct assay; IEP expression pattern; IMP mutant phenotype; ISO sequence orthology

A PEPTIC ULCER located in the DUODENUM.

Genes annotated directly (16):
- Abo (ABO, alpha 1-3-N-acetylgalactosaminyltransferase and alpha 1-3-galactosyltransferase): ISO from CTD PMID:22387998
- Aco1 (aconitase 1): IDA PMID:19342511
- Cftr (CF transmembrane conductance regulator): IDA PMID:15905414
- Egr1 (early growth response 1): ISO PMID:24385009
- Il27 (interleukin 27): ISO PMID:31702083
- Kcna1 (potassium voltage-gated channel subfamily A member 1): ISO from ClinVar PMID:28492532
- Nos2 (nitric oxide synthase 2): ISO from CTD PMID:12481160
- Pla2g4a (phospholipase A2 group 4A): ISO from CTD PMID:18451993
- Psca (prostate stem cell antigen): ISO from CTD PMID:22387998
- Ptgs2 (prostaglandin-endoperoxide synthase 2): ISO from CTD PMID:12481160
- Setd5 (SET domain containing 5): ISO from ClinVar PMID:25741868
- Slc11a2 (solute carrier family 11 member 2): IEP PMID:19342511
- Stat3 (signal transducer and activator of transcription 3): IMP PMID:24385009
- Tfrc (transferrin receptor): IEP PMID:19342511
- Tgfb1 (transforming growth factor, beta 1): ISO from CTD PMID:12868675
- Vegfa (vascular endothelial growth factor A): IEP PMID:18622701

Identifier: DOID:1724
Synonyms: Curling's ulcer; Curling's ulcers; Curling ulcer; duodenal ulcers; stress ulcer
Parent terms: is a peptic ulcer disease
